Organism: Homo sapiens
Source: GTRD 20.06 (part 5 of 8)
Method: at least one ChIP-seq meta-cluster of the factor in the promoter, -1000 to +100 bp from the transcription start site

Bound genes, continued:
GJD4, GK, GK5, GLA, GLB1, GLB1L, GLB1L2, GLCCI1, GLCE, GLDC, GLE1, GLG1, GLI1, GLI2, GLI3, GLI4, GLIDR, GLIPR1, GLIPR1L1, GLIPR1L2, GLIPR2, GLIS2, GLIS2-AS1, GLIS3, GLIS3-AS1,
GLMN, GLMP, GLO1, GLOD4, GLOD5, GLP2R, GLRA1, GLRA2, GLRA3, GLRB, GLRX, GLRX2, GLRX3, GLRX5, GLS, GLS2, GLT1D1, GLT8D1, GLT8D2, GLTC1, GLTP, GLTPD2, GLUD1, GLUD1P2, GLUD1P3,
GLUD2, GLUL, GLYAT, GLYATL1, GLYATL1-AS1, GLYCTK, GLYR1, GM2A, GMCL1, GMDS, GMDS-DT, GMEB1, GMEB2, GMFB, GMFG, GMIP, GMNC, GMNN, GMPPA, GMPPB, GMPR, GMPR2, GMPS, GNA11, GNA12,
GNA13, GNA15-DT, GNAI1, GNAI2, GNAI3, GNAL, GNAO1, GNAO1-DT, GNAQ, GNAS, GNAT1, GNAT2, GNAZ, GNB1, GNB1-DT, GNB1L, GNB2, GNB4, GNB5, GNE, GNG10, GNG12-AS1, GNG2, GNG3, GNG4,
GNG5, GNG5B, GNG7, GNGT2, GNL1, GNL2, GNL3, GNL3L, GNPAT, GNPDA1, GNPDA2, GNPNAT1, GNPTAB, GNPTG, GNRHR2, GNS, GOLGA1, GOLGA2, GOLGA3, GOLGA4, GOLGA4-AS1, GOLGA5, GOLGA7, GOLGA7B, GOLGA7B-DT,
GOLGA8A, GOLGA8B, GOLGB1, GOLIM4, GOLM1, GOLM2, GOLPH3, GOLPH3L, GOLT1A, GOLT1B, GON4L, GON7, GOPC, GORAB, GORAB-AS1, GORASP1, GORASP2, GOSR1, GOSR2, GOT1, GOT1-DT, GOT1L1, GOT2, GOT2P1, GP1BB,
GP6, GPA33, GPAA1, GPALPP1, GPAM, GPANK1, GPAT3, GPAT4, GPATCH1, GPATCH11, GPATCH2, GPATCH2L, GPATCH3, GPATCH4, GPATCH8, GPBAR1, GPBP1, GPBP1L1, GPC1, GPC1-AS1, GPC2, GPC3, GPC5, GPC6, GPCPD1,
GPD1, GPD1L, GPD2, GPER1, GPHN, GPHRA, GPHRB, GPI, GPIHBP1, GPKOW, GPLD1, GPM6A, GPM6B, GPN1, GPN2, GPN3, GPNMB, GPR101, GPR107, GPR108, GPR132, GPR137, GPR137C, GPR139, GPR141,
GPR143, GPR146, GPR149, GPR153, GPR155, GPR156, GPR157, GPR158, GPR158-AS1, GPR160, GPR161, GPR162, GPR17, GPR171, GPR173, GPR176, GPR176-DT, GPR18, GPR180, GPR183, GPR19, GPR199P, GPR21, GPR22, GPR26,
GPR3, GPR35, GPR37, GPR37L1, GPR39, GPR4, GPR55, GPR6, GPR61, GPR63, GPR68, GPR78, GPR85, GPR89P, GPRASP2, GPRASP3, GPRC5A, GPRC5B, GPRC5C, GPRC5D-AS1, GPRIN1, GPRIN2, GPRIN3, GPS1, GPS2,
GPSM1, GPSM2, GPSM3, GPT, GPT2, GPX1, GPX2, GPX3, GPX4, GPX7, GPX8, GRAMD1A, GRAMD1B, GRAMD1C, GRAMD2A, GRAMD2B, GRAMD4, GRAP2, GRB10, GRB14, GRB2, GRB7, GREB1, GREB1L, GREB1L-DT,
GREM1, GREM1-AS1, GREM2, GRHL1, GRHL2, GRHL3, GRHPR, GRIA1, GRIA2, GRID2, GRIFIN, GRIK1-AS3, GRIK2, GRIK3, GRIK4, GRIK5, GRIN1, GRIN2A, GRIN2B, GRIN2C, GRIN3B, GRINA, GRIP1, GRIP2, GRIPAP1,
GRK2, GRK3, GRK3-AS1, GRK4, GRK5, GRK5-AS1, GRK6, GRM1, GRM2, GRM3, GRM4, GRM5, GRM7, GRM8, GRN, GRPEL1, GRPEL2, GRPR, GRSF1, GRWD1, GSAP, GSDMA, GSDMC, GSDMD, GSDME,
GSE1, GSE1-AS1, GSEC, GSK3A, GSK3B, GSK3B-DT, GSKIP, GSN, GSPT1, GSPT2, GSR, GSS, GSTA4, GSTCD, GSTK1, GSTM1, GSTM2, GSTM3, GSTM4, GSTO1, GSTO2, GSTP1, GSTZ1, GSX1, GTF2A1,
GTF2A1-AS1, GTF2A2, GTF2B, GTF2E1, GTF2E2, GTF2F1, GTF2F2, GTF2H1, GTF2H2C, GTF2H3, GTF2H4, GTF2H5, GTF2I, GTF2IP12, GTF2IP4, GTF2IRD1, GTF2IRD1P1, GTF2IRD2B, GTF3A, GTF3C1, GTF3C2, GTF3C2-AS2, GTF3C3, GTF3C4, GTF3C5,
GTF3C6, GTPBP1, GTPBP2, GTPBP3, GTPBP4, GTPBP6, GTPBP8, GTSE1, GTSE1-DT, GTSF1, GUCA2B, GUCD1, GUCY1A1, GUCY1A2, GUCY1B2, GUF1, GUK1, GULP1, GUSB, GUSBP1, GUSBP11, GUSBP2, GUSBP5, GVINP1, GVINP2,
GVQW3, GXYLT1, GXYLT2, GYG1, GYPA, GYPB, GYPC, GYPE, GYS1, GYS2, GZF1, GZMA, GZMB, H1-1, H1-10, H1-2, H1-3, H1-4, H1-5, H1-9P, H2AC10P, H2AC11, H2AC12, H2AC13, H2AC14,
H2AC15, H2AC16, H2AC17, H2AC20, H2AC21, H2AC25, H2AC4, H2AC6, H2AC7, H2AC8, H2AC9P, H2AJ, H2AX, H2AZ1, H2AZ2, H2AZ2-DT, H2BC10, H2BC11, H2BC12, H2BC13, H2BC14, H2BC15, H2BC16P, H2BC17, H2BC18,
H2BC20P, H2BC21, H2BC26, H2BC27P, H2BC3, H2BC4, H2BC5, H2BC6, H2BC7, H2BC8, H2BC9, H3-3A, H3-3B, H3C1, H3C10, H3C11, H3C12, H3C13, H3C4, H3C6, H3C7, H3C8, H3C9P, H3P1, H3P18,
H3P3, H3P41, H3P42, H3P9, H4C1, H4C11, H4C12, H4C13, H4C16, H4C2, H4C3, H4C4, H4C5, H4C6, H4C8, H6PD, HAAO, HABP2, HABP4, HACD2, HACD3, HACE1, HACL1, HACL2, HADH,
HADHA, HADHB, HAGH, HAGHL, HAGLR, HAL, HAMP, HAND1, HAND2, HAND2-AS1, HAO1, HAP1, HAPLN1, HAPLN2, HAPLN3, HAPSTR1, HAPSTR2, HAR1B, HARBI1, HARS1, HARS2, HAS2, HAS2-AS1, HAS3, HASPIN,
HAT1, HAUS1, HAUS2, HAUS3, HAUS4, HAUS5, HAUS5-DT, HAUS6, HAUS7, HAUS8, HAVCR1, HAVCR2, HAX1, HBA1, HBA2, HBAP1, HBB, HBE1, HBEGF, HBG2, HBP1, HBQ1, HBS1L, HCAR1, HCCS,
HCCS-DT, HCFC1, HCFC1-AS1, HCFC1R1, HCFC2, HCFC2P1, HCG15, HCG18, HCG20, HCG25, HCG27, HCG9, HCLS1, HCN1, HCN2, HCN3, HCP5, HCRTR1, HCRTR2, HCST, HDAC1, HDAC10, HDAC11, HDAC11-AS1, HDAC2,
HDAC3, HDAC4, HDAC4-AS1, HDAC5, HDAC6, HDAC7, HDAC8, HDAC9, HDC, HDDC2, HDDC3, HDGF, HDGFL2, HDGFL3, HDHD2, HDHD3, HDHD5, HDHD5-AS1, HDIP1, HDLBP, HEATR1, HEATR3, HEATR5A, HEATR5A-DT, HEATR5B,
HEATR6, HEBP1, HEBP2, HECA, HECTD1, HECTD2, HECTD3, HECTD4, HECW1, HECW2, HECW2-AS1, HEG1, HEIH, HELB, HELLS, HELQ, HELZ, HEMGN, HEMK1, HEMK2, HENMT1, HEPACAM2, HEPH, HERC1, HERC2P2,
HERC3, HERC4, HERC5, HERC6, HERPUD1, HERPUD2, HERPUD2-AS1, HES1, HES2, HES3, HES4, HES6, HESX1, HEXA, HEXA-AS1, HEXB, HEXD, HEXIM1, HEXIM2, HEXIM2-AS2, HEY1, HEY2, HEY2-AS1, HEYL, HFE,
HFM1, HGD, HGF, HGFAC, HGH1, HGS, HGSNAT, HHAT, HHATL, HHATL-AS1, HHEX, HHIP, HHLA1, HIBADH, HIBCH, HIC1, HID1, HIF1A, HIF1A-AS3, HIF1AN, HIF3A, HIGD1A, HIGD1B, HIGD2A, HIGD2B,
HIKESHI, HILPDA, HILPDA-AS1, HINFP, HINT1, HINT2, HINT3, HIP1, HIP1R, HIPK1, HIPK1-AS1, HIPK2, HIPK3, HIRA, HIRIP3, HISLA, HIST1H3B, HIST1H3C, HIST2H2AA3, HIST2H2AA4, HIVEP1, HIVEP2, HIVEP3, HJURP, HJV,
HK1, HK2, HK2-DT, HK3, HKDC1, HLA-A, HLA-B, HLA-C, HLA-DMA, HLA-DMB, HLA-DPA1, HLA-DPB1, HLA-DQA1, HLA-DRA, HLA-DRB1, HLA-E, HLA-F, HLA-F-AS1, HLA-J, HLA-K, HLA-L, HLCS, HLCS-AS1, HLF, HLTF,
HLTF-AS1, HLX, HM13, HM13-AS1, HM13-IT1, HMBOX1, HMBS, HMCES, HMCN1, HMCN2, HMG20A, HMG20B, HMGA1, HMGA2, HMGA2-AS1, HMGB1, HMGB1P5, HMGB2, HMGB3, HMGB3P10, HMGB3P22, HMGCL, HMGCLL1, HMGCR, HMGCS1,
HMGCS2, HMGN1, HMGN1P32, HMGN2, HMGN3, HMGN3-AS1, HMGN4, HMGN5, HMGXB3, HMGXB4, HMMR, HMOX1, HMOX2, HMSD, HMX3, HNF1A, HNF1A-AS1, HNF1B, HNF4A, HNF4A-AS1, HNF4G, HNMT, HNRNPA0, HNRNPA1, HNRNPA2B1,
HNRNPA3, HNRNPAB, HNRNPC, HNRNPD, HNRNPDL, HNRNPDP2, HNRNPF, HNRNPH1, HNRNPH2, HNRNPH3, HNRNPK, HNRNPL, HNRNPLL, HNRNPM, HNRNPMP2, HNRNPR, HNRNPU, HNRNPUL1, HNRNPUL2, HNRNPUL2-BSCL2, HOMER1, HOMER2, HOMER3, HOMEZ, HOOK1,
HOOK2, HOOK3, HOTAIRM1, HOXA-AS3, HOXA1, HOXA10-AS, HOXA10-HOXA9, HOXA11-AS, HOXA13, HOXA3, HOXA4, HOXA5, HOXA6, HOXA7, HOXB-AS1, HOXB-AS3, HOXB-AS4, HOXB2, HOXB3, HOXB4, HOXB5, HOXB6, HOXB7, HOXB8, HOXB9,
HOXC-AS1, HOXC-AS2, HOXC10, HOXC13, HOXC13-AS, HOXC4, HOXC5, HOXD1, HOXD10, HOXD11, HOXD12, HOXD3, HOXD8, HOXD9, HP, HP1BP3, HPCA, HPCAL1, HPCAL4, HPD, HPDL, HPF1, HPGD, HPN, HPRT1,
HPS1, HPS3, HPS4, HPS5, HPS6, HPSE, HPX, HR, HRAS, HRCT1, HRG, HRH1, HRH3, HRK, HROB, HS1BP3, HS2ST1, HS3ST1, HS3ST2, HS3ST3B1, HS3ST6, HS6ST1, hsa-mir-1253, hsa-mir-423, HSBP1,
HSBP1L1, HSCB, HSD11B1, HSD11B1-AS1, HSD11B1L, HSD11B2, HSD17B1, HSD17B1-AS1, HSD17B10, HSD17B11, HSD17B12, HSD17B13, HSD17B14, HSD17B2, HSD17B4, HSD17B6, HSD17B7, HSD17B7P2, HSD17B8, HSD3B7, HSD52, HSDL1, HSDL2, HSF1, HSF2,
HSF2BP, HSF4, HSH2D, HSP90AA1, HSP90AB1, HSP90B1, HSP90B2P, HSPA12A, HSPA13, HSPA14, HSPA1A, HSPA1B, HSPA1L, HSPA2, HSPA2-AS1, HSPA4, HSPA4L, HSPA5, HSPA5-DT, HSPA6, HSPA8, HSPA9, HSPB1, HSPB2, HSPB2-C11orf52,
HSPB6, HSPB7, HSPB9, HSPBAP1, HSPBAP1P1, HSPBP1, HSPD1, HSPD1P12, HSPD1P5, HSPD1P8, HSPE1, HSPE1-MOB4, HSPG2, HSPH1, HTATIP2, HTATSF1, HTD2, HTR1A, HTR1E, HTR2B, HTR2C, HTR3A, HTR3E, HTR4, HTR5A,
HTR5A-AS1, HTR6, HTR7P1, HTRA2, HTT, HTT-AS, HUNK, HUPCOS, HUS1, HUWE1, HVCN1, HYAL1, HYAL2, HYAL3, HYCC1, HYCC2, HYDIN, HYI, HYI-AS1, HYKK, HYLS1, HYMAI, HYOU1, HYPK, IAH1,
IARS1, IARS2, IBA57, IBA57-DT, IBTK, ICA1, ICA1L, ICAM1, ICAM2, ICAM3, ICAM4, ICAM4-AS1, ICAM5, ICE1, ICE2, ICMT, ICMT-DT, ID1, ID2, ID2-AS1, ID3, ID4, IDE, IDH1, IDH1-AS1,
IDH2, IDH3A, IDH3B, IDH3G, IDI1, IDNK, IDS, IDUA, IER2, IER3, IER3IP1, IER5, IER5L, IFFO1, IFFO2, IFI16, IFI27L1, IFI27L2, IFI30, IFI35, IFI44, IFI6, IFIH1, IFIT1, IFIT2,
IFITM1, IFITM2, IFITM3, IFNAR1, IFNAR2, IFNGR1, IFNGR2, IFNLR1, IFRD1, IFRD2, IFT122, IFT140, IFT172, IFT20, IFT22, IFT25, IFT27, IFT38, IFT43, IFT46, IFT52, IFT54, IFT56, IFT57, IFT70A,
IFT70B, IFT74, IFT74-AS1, IFT80, IFT81, IFT88, IFTAP, IGDCC3, IGDCC4, IGF1, IGF1R, IGF2, IGF2BP1, IGF2BP2, IGF2BP3, IGF2R, IGFBP1, IGFBP3, IGFBP4, IGFBP5, IGFBP6, IGFBPL1, IGFL1, IGFL2, IGFL2-AS1,
IGFL4, IGFLR1, IGFN1, IGHA1, IGHA2, IGHD1-14, IGHD6-13, IGHM, IGHMBP2, IGHV1-3, IGHV3-21, IGHV3-30-2, IGHV3-35, IGHV5-78, IGHVII-28-1, IGKV3-7, IGKV3OR22-2, IGLC1, IGLC2, IGLJ5, IGLJCOR18, IGLV1-36, IGLV1-47, IGLV1-51, IGLV11-55,
IGLV2-14, IGLV2-18, IGLV2-33, IGLV3-12, IGLV3-15, IGLV3-16, IGLV3-19, IGLV3-21, IGLV3-32, IGLV4-69, IGLV6-57, IGLV7-43, IGLV7-46, IGLV9-49, IGLVI-42, IGLVV-66, IGLVVII-41-1, IGSF10, IGSF11, IGSF23, IGSF3, IGSF8, IGSF9, IGSF9B, IHH,
IK, IKBIP, IKBKB, IKBKB-DT, IKBKE, IKBKG, IKZF1, IKZF2, IKZF3, IKZF4, IKZF5, IL10, IL10RA, IL10RB, IL11, IL11RA, IL12A, IL12A-AS1, IL12B, IL12RB1, IL13, IL13RA1, IL15, IL15RA, IL16,
IL17C, IL17D, IL17RB, IL17RC, IL17RD, IL17RE, IL17REL, IL18, IL18R1, IL19, IL1R1, IL1RAP, IL1RN, IL20, IL20RA, IL21R, IL23A, IL23R, IL27, IL2RB, IL2RG, IL32, IL34, IL37, IL3RA,
IL40, IL4I1, IL4R, IL5, IL5RA, IL6, IL6-AS1, IL6R, IL6R-AS1, IL6ST, IL6ST-DT, IL7, IL9, IL9R, IL9RP2, IL9RP5, ILDR2, ILF2, ILF3, ILF3-DT, ILK, ILKAP, ILRUN, ILRUN-AS1, IMMP1L,
IMMP2L, IMMT, IMP3, IMP3P2, IMP4, IMPA1, IMPA2, IMPACT, IMPDH1, IMPDH2, IMPG1, INA, INAFM1, INAVA, INCA1, INCENP, INF2, ING1, ING2, ING2-DT, ING3, ING4, ING5, INHA, INHBA,
INHBA-AS1, INHBC, INHBE, INIP, INKA1, INKA2, INKA2-AS1, INO80, INO80B, INO80B-WBP1, INO80C, INO80D, INO80E, INPP1, INPP4A, INPP5A, INPP5B, INPP5D, INPP5E, INPP5F, INPP5K, INPPL1, INS-IGF2, INSIG1, INSIG1-DT,
INSIG2, INSL6, INSM1, INSM2, INSR, INSRR, INSYN2A, INSYN2B, INTS1, INTS10, INTS11, INTS12, INTS13, INTS14, INTS15, INTS2, INTS3, INTS4, INTS5, INTS6, INTS6-AS1, INTS6L, INTS6L-AS1, INTS7, INTS8,
INTS9, INTU, INVS, IP6K1, IP6K2, IPCEF1, IPMK, IPO11, IPO13, IPO4, IPO5, IPO7, IPO8, IPO9, IPO9-AS1, IPPK, IQANK1, IQCB1, IQCC, IQCE, IQCH, IQCH-AS1, IQCK, IQCN, IQGAP1,
IQGAP2, IQGAP3, IQSEC1, IQSEC2, IQSEC3, IQSEC3P2, IQSEC3P3, IQUB, IRAG1-AS1, IRAG2, IRAK1, IRAK1BP1, IRAK3, IRAK4, IREB2, IRF1, IRF2, IRF2-DT, IRF2BP1, IRF2BP2, IRF2BPL, IRF3, IRF4, IRF5, IRF6,
IRF7, IRF8, IRF9, IRGM, IRGQ, IRS1, IRS2, IRX1, IRX3, IRX5, ISCA1, ISCA2, ISCU, ISG15, ISG20, ISG20L2, ISL1, ISL1-DT, ISL2, ISLR2, ISM2, ISOC1, ISOC2, IST1, ISY1,
ISY1-RAB43, ISYNA1, ITCH, ITFG1, ITFG2, ITFG2-AS1, ITGA1, ITGA10, ITGA11, ITGA2, ITGA2B, ITGA3, ITGA4, ITGA5, ITGA6, ITGA7, ITGA9, ITGA9-AS1, ITGAE, ITGAL, ITGAV, ITGB1, ITGB1-DT, ITGB1BP1, ITGB2,
ITGB3, ITGB3BP, ITGB4, ITGB5, ITGB7, ITGB8, ITIH1, ITIH2, ITIH3, ITIH4, ITIH5, ITK, ITLN2, ITM2A, ITM2B, ITM2C, ITPA, ITPK1, ITPKA, ITPKB, ITPKC, ITPR1, ITPR1-DT, ITPR2, ITPR3,
ITPRID2, ITPRIP, ITPRIPL1, ITPRIPL2, ITSN1, ITSN2, IVD, IVNS1ABP, IWS1, IYD, IZUMO1, IZUMO1R, IZUMO4, JADE1, JADE2, JADE3, JAG1, JAG2, JAGN1, JAK1, JAK2, JAK3, JAKMIP1, JAKMIP1-DT, JAKMIP2,
JAKMIP3, JAM3, JARID2, JARID2-AS1, JAZF1, JCHAIN, JDP2, JKAMP, JMJD1C, JMJD1C-AS1, JMJD4, JMJD6, JMJD7, JMJD7-PLA2G4B, JMJD8, JMY, JOSD1, JOSD2, JPH1, JPH2, JPH4, JPT1, JPT2, JPX, JRK,
JRKL, JSRP1, JTB, JTB-DT, JTBP1, JUN, JUNB, JUND, JUP, KALRN, KANK1, KANK1-AS1, KANK2, KANK3, KANK4, KANSL1, KANSL1-AS1, KANSL1L, KANSL2, KANSL3, KANTR, KARS1, KASH5, KAT14, KAT2A,
KAT2B, KAT5, KAT6A, KAT6B, KAT7, KAT8, KATNA1, KATNAL1, KATNAL2, KATNB1, KATNBL1, KATNIP, KAZALD1, KAZALD1-DT, KAZN, KBTBD11, KBTBD11-AS1, KBTBD11-OT1, KBTBD2, KBTBD3, KBTBD4, KBTBD6, KBTBD6-DT, KBTBD7, KBTBD8,
KCMF1, KCNA1, KCNA2, KCNA5, KCNAB1, KCNAB2, KCNAB3, KCNB1, KCNB2, KCNC1, KCNC2, KCNC3, KCNC4, KCND1, KCND2, KCND3, KCND3-AS1, KCNE3, KCNE4, KCNF1, KCNG1, KCNG3, KCNH1, KCNH2, KCNH3,
KCNH4, KCNH5, KCNH6, KCNH7, KCNH8, KCNIP1-AS1, KCNIP2, KCNIP2-AS1, KCNIP3, KCNIP4, KCNJ10, KCNJ11, KCNJ2, KCNJ2-AS1, KCNJ3, KCNJ5-AS1, KCNJ6, KCNJ8, KCNJ9, KCNK1, KCNK10, KCNK12, KCNK3, KCNK4, KCNK4-CATSPERZ,
KCNK5, KCNK7, KCNMA1, KCNMB4, KCNN1, KCNN2, KCNN3, KCNN4, KCNQ1OT1, KCNQ2, KCNQ5, KCNQ5-IT1, KCNS2, KCNS3, KCNT1, KCNT2, KCNV2, KCP, KCTD1, KCTD10, KCTD11, KCTD12, KCTD13, KCTD14, KCTD15,
KCTD16, KCTD17, KCTD18, KCTD19, KCTD2, KCTD20, KCTD21, KCTD21-AS1, KCTD3, KCTD5, KCTD6, KCTD7, KCTD8, KCTD9, KDELR1, KDELR2, KDELR3, KDF1, KDM1A, KDM1B, KDM2A, KDM2B, KDM3A, KDM3B, KDM4A,
KDM4B, KDM4C, KDM4D, KDM5A, KDM5B, KDM5C, KDM5D, KDM6A, KDM6B, KDM7A, KDM7A-DT, KDM8, KDR, KDSR, KDSR-DT, KEAP1, KEL, KF456478.1, KF459542.1, KGD4, KHDC1, KHDC1-AS1, KHDC4, KHDRBS1, KHDRBS3,
KHK, KHNYN, KHSRP, KIAA0232, KIAA0319, KIAA0319L, KIAA0513, KIAA0586, KIAA0753, KIAA0825, KIAA0930, KIAA1143, KIAA1191, KIAA1210, KIAA1217, KIAA1328, KIAA1549, KIAA1586, KIAA1614, KIAA1671, KIAA1755, KIAA1958, KIAA2013, KICS2, KIDINS220,
KIF11, KIF12, KIF13A, KIF13B, KIF14, KIF15, KIF16B, KIF18A, KIF18B, KIF1A, KIF1B, KIF1C, KIF20A, KIF20B, KIF21A, KIF21B, KIF22, KIF23, KIF23-AS1, KIF26A, KIF26B, KIF27, KIF2A, KIF2C, KIF3A,
KIF3B, KIF3C, KIF4A, KIF5A, KIF5B, KIF5C, KIF7, KIF9, KIFAP3, KIFBP, KIFC1, KIFC2, KIFC3, KILH, KIN, KIRREL1, KIRREL2, KIRREL3, KISS1R, KIT, KITLG, KIZ, KLB, KLC1, KLC2,
KLC4, KLF1, KLF10, KLF11, KLF13, KLF15, KLF16, KLF2, KLF2-DT, KLF2P2, KLF3, KLF4, KLF5, KLF6, KLF7, KLHDC1, KLHDC10, KLHDC2, KLHDC3, KLHDC4, KLHDC7A, KLHDC7B, KLHDC8A, KLHDC8B, KLHDC9,
KLHL11, KLHL12, KLHL17, KLHL18, KLHL2, KLHL20, KLHL21, KLHL22, KLHL24, KLHL25, KLHL26, KLHL27, KLHL28, KLHL29, KLHL32, KLHL35, KLHL36, KLHL4, KLHL42, KLHL5, KLHL6, KLHL6-AS1, KLHL7, KLHL8, KLHL9,
KLK10, KLK2, KLK3, KLKB1, KLKP1, KLLN, KLRG1, KLRG2, KLRK1, KMO, KMT2A, KMT2B, KMT2C, KMT2D, KMT2E, KMT5A, KMT5B, KMT5C, KNCN, KNDC1, KNL1, KNOP1, KNSTRN, KNTC1, KPNA1,
KPNA2, KPNA3, KPNA4, KPNA5, KPNA6, KPNA7, KPNB1, KPNB1-DT, KPTN, KRABD2, KRABD3, KRABD4, KRABD5, KRAS, KRCC1, KREMEN2, KRI1, KRIT1, KRR1, KRT10, KRT10-AS1, KRT14, KRT15, KRT17, KRT17P3,
KRT18, KRT18P12, KRT18P31, KRT18P45, KRT18P55, KRT18P56, KRT19, KRT2, KRT222, KRT23, KRT3, KRT33A, KRT4, KRT7, KRT7-AS, KRT8, KRT80, KRT86, KRT8P12, KRTAP10-4, KRTAP19-4, KRTAP19-7, KRTAP21-2, KRTAP4-5, KRTAP4-7,
KRTAP4-9, KRTAP5-2, KRTAP5-5, KRTAP5-7, KRTAP5-AS1, KRTAP9-9, KRTCAP2, KRTCAP3, KRTDAP, KSR1, KSR2, KTI12, KTN1, KXD1, KY, KYAT1, KYAT3, KYNU, L1CAM, L1CAM-AS1, L2HGDH, L3HYPDH, L3MBTL1, L3MBTL2, L3MBTL3,
LACC1, LACTB, LACTB2, LACTB2-AS1, LACTBL1, LAD1, LAGE3, LAIR1, LAMA2, LAMA3, LAMA4, LAMA5, LAMA5-AS1, LAMB1, LAMB2, LAMB3, LAMB4, LAMC1, LAMC3, LAMP1, LAMP2, LAMP3, LAMP5, LAMTOR1, LAMTOR2,
LAMTOR3, LAMTOR4, LAMTOR5, LAMTOR5-AS1, LANCL1, LANCL2, LAP3, LAPTM4A, LAPTM4B, LAPTM5, LARGE1, LARGE1-AS1, LARGE2, LARP1, LARP1B, LARP4, LARP4B, LARP4B-DT, LARP6, LARP7, LARP7P4, LARS1, LARS2, LAS1L, LASP1,
LAT2, LATS2, LAX1, LBH, LBHD1, LBP, LBR, LBX1-AS1, LBX2, LBX2-AS1, LCA5, LCA5L, LCAT, LCDR, LCK, LCLAT1, LCMT1, LCMT1-AS1, LCMT1-AS2, LCMT2, LCN2, LCN8, LCOR, LCORL, LCP1,
LCP2, LCT-AS1, LDAF1, LDAH, LDB1, LDHA, LDHB, LDHD, LDLR, LDLRAD3, LDLRAD4, LDLRAD4-AS1, LDLRAP1, LDOC1, LEAP2, LECT2, LEF1, LEFTY1, LEFTY2, LEKR1, LEMD1, LEMD1-AS1, LEMD1-DT, LEMD2, LEMD3,
LENEP, LENG1, LENG8, LENG8-AS1, LENG9, LEO1, LEPR, LEPROT, LEPROTL1, LERFS, LETM1, LETM2, LETMD1, LETR1, LFNG, LGALS1, LGALS3BP, LGALS4, LGALS8, LGALS8-AS1, LGALSL, LGI3, LGI4, LGMN, LGR4,
LGR4-AS1, LGR5, LGR6, LHB, LHFPL1, LHFPL2, LHFPL4, LHFPL5, LHFPL6, LHPP, LHX1, LHX2, LHX3, LHX4, LHX5, LHX9, LIAS, LIAT1, LIF, LIF-AS1, LIF-AS2, LIFR, LIFR-AS1, LIG1, LIG3,
LIG4, LILRA1, LILRA2, LILRB1, LILRB3, LIMA1, LIMCH1, LIMD1, LIMD2, LIME1, LIMK1, LIMK2, LIMS1, LIMS2, LIN28A, LIN28B, LIN28B-AS1, LIN37, LIN52, LIN54, LIN7A, LIN7B, LIN7C, LIN9, LINC-PINT,
LINC00028, LINC00112, LINC00158, LINC00216, LINC00229, LINC00240, LINC00261, LINC00301, LINC00303, LINC00304, LINC00316, LINC00327, LINC00339, LINC00347, LINC00365, LINC00385, LINC00410, LINC00426, LINC00460, LINC00466, LINC00467, LINC00469, LINC00471, LINC00472, LINC00473,
LINC00479, LINC00484, LINC00485, LINC00504, LINC00513, LINC00520, LINC00570, LINC00574, LINC00602, LINC00605, LINC00620, LINC00629, LINC00632, LINC00635, LINC00641, LINC00642, LINC00652, LINC00656, LINC00662, LINC00664, LINC00665, LINC00667, LINC00670, LINC00680, LINC00681,
LINC00682, LINC00685, LINC00690, LINC00703, LINC00706, LINC00838, LINC00839, LINC00847, LINC00850, LINC00853, LINC00856, LINC00857, LINC00863, LINC00869, LINC00870, LINC00881, LINC00885, LINC00886, LINC00898, LINC00910, LINC00922, LINC00933, LINC00934, LINC00937, LINC00939,
LINC00940, LINC00941, LINC00954, LINC00957, LINC00958, LINC00964, LINC00970, LINC00996, LINC01003, LINC01010, LINC01011, LINC01012, LINC01013, LINC01022, LINC01029, LINC01056, LINC01089, LINC01091, LINC01093, LINC01095, LINC01101, LINC01104, LINC01109, LINC01115, LINC01116,
LINC01117, LINC01121, LINC01124, LINC01126, LINC01128, LINC01132, LINC01133, LINC01134, LINC01140, LINC01144, LINC01145, LINC01149, LINC01152, LINC01169, LINC01194, LINC01215, LINC01217, LINC01229, LINC01234, LINC01235, LINC01252, LINC01254, LINC01255, LINC01257, LINC01258,
LINC01260, LINC01270, LINC01271, LINC01273, LINC01275, LINC01276, LINC01278, LINC01285, LINC01293, LINC01305, LINC01315, LINC01322, LINC01331, LINC01336, LINC01347, LINC01348, LINC01352, LINC01353, LINC01360, LINC01366, LINC01370, LINC01376, LINC01391, LINC01393, LINC01395,
LINC01396, LINC01399, LINC01402, LINC01409, LINC01410, LINC01414, LINC01416, LINC01426, LINC01431, LINC01433, LINC01443, LINC01444, LINC01445, LINC01451, LINC01465, LINC01480, LINC01483, LINC01484, LINC01485, LINC01494, LINC01495, LINC01503, LINC01504, LINC01506, LINC01508,
LINC01511, LINC01518, LINC01531, LINC01547, LINC01549, LINC01551, LINC01555, LINC01558, LINC01559, LINC01562, LINC01567, LINC01569, LINC01572, LINC01574, LINC01585, LINC01586, LINC01589, LINC01600, LINC01603, LINC01606, LINC01607, LINC01623, LINC01629, LINC01635, LINC01637,
LINC01639, LINC01641, LINC01664, LINC01665, LINC01679, LINC01686, LINC01694, LINC01703, LINC01708, LINC01716, LINC01728, LINC01730, LINC01732, LINC01742, LINC01746, LINC01750, LINC01756, LINC01767, LINC01770, LINC01775, LINC01776, LINC01777, LINC01778, LINC01779, LINC01816,
LINC01829, LINC01831, LINC01833, LINC01843, LINC01844, LINC01849, LINC01864, LINC01876, LINC01877, LINC01890, LINC01905, LINC01909, LINC01910, LINC01913, LINC01914, LINC01919, LINC01923, LINC01929, LINC01950, LINC01962, LINC01970, LINC01972, LINC01973, LINC01978, LINC01979,
LINC01985, LINC01990, LINC01998, LINC02009, LINC02014, LINC02015, LINC02016, LINC02018, LINC02024, LINC02028, LINC02029, LINC02037, LINC02052, LINC02054, LINC02055, LINC02068, LINC02069, LINC02076, LINC02090, LINC02093, LINC02098, LINC02112, LINC02118, LINC02123, LINC02125,
LINC02140, LINC02145, LINC02154, LINC02160, LINC02166, LINC02168, LINC02169, LINC02172, LINC02174, LINC02175, LINC02181, LINC02193, LINC02200, LINC02202, LINC02210, LINC02213, LINC02226, LINC02236, LINC02241, LINC02243, LINC02248, LINC02259, LINC02265, LINC02266, LINC02268,
LINC02271, LINC02274, LINC02275, LINC02280, LINC02281, LINC02288, LINC02289, LINC02303, LINC02317, LINC02321, LINC02323, LINC02324, LINC02325, LINC02331, LINC02343, LINC02348, LINC02352, LINC02356, LINC02361, LINC02363, LINC02366, LINC02371, LINC02372, LINC02377, LINC02381,
LINC02391, LINC02404, LINC02408, LINC02410, LINC02432, LINC02446, LINC02453, LINC02454, LINC02458, LINC02476, LINC02482, LINC02492, LINC02506, LINC02509, LINC02518, LINC02522, LINC02525, LINC02532, LINC02541, LINC02559, LINC02569, LINC02572, LINC02577, LINC02579, LINC02593,
LINC02608, LINC02609, LINC02610, LINC02613, LINC02614, LINC02615, LINC02623, LINC02633, LINC02639, LINC02642, LINC02648, LINC02662, LINC02667, LINC02682, LINC02709, LINC02716, LINC02722, LINC02724, LINC02731, LINC02733, LINC02734, LINC02739, LINC02742, LINC02747, LINC02749,
LINC02757, LINC02762, LINC02764, LINC02772, LINC02774, LINC02777, LINC02800, LINC02831, LINC02845, LINC02846, LINC02848, LINC02851, LINC02860, LINC02863, LINC02872, LINC02873, LINC02880, LINC02882, LINC02889, LINC02898, LINC02901, LINC02909, LINC02925, LINC02944, LINC02958,
LINC02961, LINC02965, LINC02971, LINC02980, LINC02981, LINC02982, LINC02983, LINC02985, LINC02987, LINC02997, LINC03008, LINC03009, LINC03011, LINC03014, LINC03015, LINC03021, LINC03048, LINC03050, LINC03051, LINC03052, LINC03064, LINC03065, LINC03098, LINC03100, LINC03107,
LINC03126, LINC03140, LINC03143, LINC03146, LINC03235, LINGO1, LINGO1-AS2, LINGO1-AS3, LINGO2, LINGO4, LINS1, LIPA, LIPE, LIPG, LIPH, LIPT1, LIPT2, LIPT2-AS1, LITAF, LITATS1, LIX1, LIX1L, LIX1L-AS1, LL0XNC01-250H12.3, LLGL2,
LLPH, LLPH-DT, LMAN1, LMAN1L, LMAN2, LMAN2L, LMBR1, LMBR1L, LMBRD1, LMBRD2, LMCD1, LMF1, LMF2, LMLN, LMNA, LMNB1, LMNB1-DT, LMNB2, LMNTD1, LMNTD2, LMO1, LMO2, LMO4, LMO7, LMO7-AS1,
LMOD1, LMTK1, LMTK2, LMTK3, LMX1A, LMX1B, LMX1B-DT, LNC-LBCS, LNC-RHL1, LNCATV, LNCMB1, LNCOC1, LNCOG, LNCTAM34A, LNP1, LNPEP, LNPK, LNX1, LNX1-AS2, LNX2, LOC100128079, LOC100128362, LOC100128770, LOC100129215, LOC100129344,
LOC100130357, LOC100130587, LOC100130612, LOC100131496, LOC100132172, LOC100287290, LOC100287808, LOC100288637, LOC100289230, LOC100418965, LOC100419318, LOC100419503, LOC100419572, LOC100419928, LOC100420011, LOC100420321, LOC100420514, LOC100420647, LOC100420879, LOC100421257, LOC100421775, LOC100422274, LOC100422399, LOC100422687, LOC100505774,
LOC100505942, LOC100505985, LOC100506235, LOC100506474, LOC100507053, LOC100507250, LOC100507562, LOC100533706, LOC100652758, LOC100652960, LOC100652967, LOC100887072, LOC100996437, LOC100996660, LOC101926907, LOC101927018, LOC101927141, LOC101927253, LOC101927259, LOC101927269, LOC101927344, LOC101927413, LOC101927468, LOC101927495, LOC101927557,
LOC101927572, LOC101927608, LOC101927609, LOC101927657, LOC101927661, LOC101927687, LOC101927702, LOC101927708, LOC101927727, LOC101927914, LOC101928008, LOC101928053, LOC101928087, LOC101928295, LOC101928401, LOC101928417, LOC101928450, LOC101928525, LOC101928565, LOC101928596, LOC101928622, LOC101928782, LOC101928796, LOC101928881, LOC101928893,
LOC101928894, LOC101928965, LOC101929021, LOC101929106, LOC101929270, LOC101929305, LOC101929408, LOC101929460, LOC101929488, LOC101929494, LOC101929536, LOC101929566, LOC101929609, LOC101929657, LOC101929698, LOC102546299, LOC102723305, LOC102723324, LOC102723364, LOC102723536, LOC102723670, LOC102723701, LOC102723834, LOC102723878, LOC102723944,
LOC102723971, LOC102724019, LOC102724023, LOC102724323, LOC102724768, LOC102724877, LOC102724929, LOC105274304, LOC105369147, LOC105369167, LOC105369728, LOC105369885, LOC105369908, LOC105370047, LOC105370061, LOC105370103, LOC105370532, LOC105370645, LOC105370777, LOC105370792, LOC105370829, LOC105370921, LOC105370941, LOC105370947, LOC105371062,
LOC105371083, LOC105371129, LOC105371240, LOC105371279, LOC105371430, LOC105371712, LOC105371734, LOC105371773, LOC105371789, LOC105371856, LOC105371899, LOC105372041, LOC105372068, LOC105372143, LOC105372165, LOC105372295, LOC105372321, LOC105372424, LOC105372430, LOC105372435, LOC105372480, LOC105372524, LOC105372705, LOC105372710, LOC105372738,
LOC105372969, LOC105372988, LOC105373418, LOC105373496, LOC105373888, LOC105373974, LOC105374235, LOC105374655, LOC105374796, LOC105374971, LOC105375448, LOC105375523, LOC105375553, LOC105375743, LOC105375781, LOC105375878, LOC105375903, LOC105375924, LOC105375992, LOC105376060, LOC105376429, LOC105376588, LOC105376654, LOC105376892, LOC105377205,
LOC105377329, LOC105377543, LOC105378482, LOC105379230, LOC105379327, LOC107984643, LOC107984851, LOC107984948, LOC107985020, LOC107985126, LOC107985532, LOC107985792, LOC107986277, LOC107986337, LOC107986448, LOC107986494, LOC107986951, LOC112267977, LOC112268032, LOC112268136, LOC112268198, LOC112268270, LOC112268411, LOC115308161, LOC122455340,
LOC122526780, LOC124900180, LOC124900193, LOC124900196, LOC124900217, LOC124900268, LOC124900275, LOC124900285, LOC124900291, LOC124900299, LOC124900306, LOC124900316, LOC124900322, LOC124900339, LOC124900352, LOC124900371, LOC124900372, LOC124900375, LOC124900379, LOC124900399, LOC124900402, LOC124900414, LOC124900421, LOC124900430, LOC124900449,
LOC124900460, LOC124900476, LOC124900535, LOC124900637, LOC124900886, LOC124901051, LOC124901355, LOC124901405, LOC124901449, LOC124901582, LOC124901619, LOC124902062, LOC124902108, LOC124902280, LOC124902439, LOC124902453, LOC124902629, LOC124902665, LOC124902723, LOC124902769, LOC124902847, LOC124902860, LOC124903031, LOC124903372, LOC124903387,
LOC124903436, LOC124903523, LOC124903567, LOC124903629, LOC124903667, LOC124903670, LOC124903770, LOC124903852, LOC124903883, LOC124903931, LOC124904039, LOC124904048, LOC124904137, LOC124904153, LOC124904154, LOC124904242, LOC124904411, LOC124904434, LOC124904478, LOC124904522, LOC124904542, LOC124904544, LOC124904613, LOC124904631, LOC124904642,
LOC124904669, LOC124904671, LOC124904686, LOC124904695, LOC124904769, LOC124904795, LOC124904890, LOC124904917, LOC124905068, LOC124905092, LOC124905119, LOC124905134, LOC124905170, LOC124905258, LOC124905349, LOC124906148, LOC124906209, LOC124906712, LOC124907725, LOC124907748, LOC124907890, LOC124908064, LOC124909376, LOC124909425, LOC124909496,
LOC127814295, LOC284788, LOC388282, LOC389199, LOC389602, LOC400627, LOC400748, LOC403312, LOC645967, LOC646012, LOC646506, LOC729732, LOC729998, LOC730098, LOC730668, LOC780529, LOC93429, LOH12CR2, LONP1, LONP2, LONRF1, LONRF3, LOX, LOXHD1, LOXL1,
LOXL1-AS1, LOXL2, LOXL3, LPAR1, LPAR2, LPAR5, LPAR6, LPCAT1, LPCAT3, LPCAT4, LPGAT1, LPGAT1-AS1, LPIN1, LPIN2, LPIN3, LPO, LPP, LPP-AS2, LPXN, LRAT, LRATD1, LRATD2, LRBA, LRCH1, LRCH2,
LRCH3, LRCH4, LRFN2, LRFN3, LRFN4, LRFN5, LRG1, LRGUK, LRIF1, LRIG1, LRIG2, LRIG2-DT, LRIG3, LRIG3-DT, LRIT2, LRMDA, LRP1, LRP10, LRP11, LRP11-AS1, LRP12, LRP1B, LRP2, LRP2BP, LRP3,
LRP4, LRP4-AS1, LRP5, LRP5L, LRP6, LRP8, LRPAP1, LRPPRC, LRR1, LRRC1, LRRC14, LRRC14B, LRRC15, LRRC17, LRRC20, LRRC23, LRRC24, LRRC27, LRRC28, LRRC32, LRRC34, LRRC36, LRRC37A17P, LRRC37A3, LRRC37A5P,
LRRC37A6P, LRRC37B, LRRC4, LRRC40, LRRC41, LRRC42, LRRC43, LRRC45, LRRC46, LRRC47, LRRC49, LRRC4B, LRRC4C, LRRC51, LRRC56, LRRC57, LRRC58, LRRC59, LRRC61, LRRC7, LRRC71, LRRC73, LRRC74B, LRRC75A, LRRC75B

Factor: REST (RE1 silencing transcription factor)
